Cell type: M.mast, NA
Species: Homo sapiens
Database: singleCellBase
Papers: Intra-and Inter-cellular Rewiring of Human Colon during Uicerative Colitis
Tissue: NA

Markers, PMID 31348891 (35):
CDK15 SLC18A2 TPSD1 MS4A2 NTRK1 LTC4S SVOPL KIT SIGLEC8 CMA1 HPGDS RHEX GCSAML TPSAB1 RP11-557H15.4 CTSG KRT1 TAL1 AMHR2 MAOB XXbac-BPG13B8.10 ADCYAP1 IL1RAPL1 RGS13 HDC
CPA3 IL13 GATA2 SLC45A3 RP11-354E11.2 CALB2 RP11-501J20.5 VWA5A GATA1 AC004791.2
